Organism: Sus scrofa
Source: Gene Ontology annotations
Aspect: molecular function
Evidence codes: IEA electronic annotation

Genes annotated directly (2):
- PKM (pyruvate kinase M1/2): enables, IEA
- TIPARP (TCDD inducible poly(ADP-ribose) polymerase): enables, IEA

GO term: NAD+-protein-cysteine ADP-ribosyltransferase activity
Catalysis of the reaction: L-cysteinyl-[protein] + NAD+ = H+ + nicotinamide + S-(ADP-D-ribosyl)-L-cysteinyl-[protein].
Identifier: GO:0140803
Parent terms: is a NAD+-protein mono-ADP-ribosyltransferase activity
